damaged DNA binding
Homo sapiens, Harmonizome dataset GO Molecular Function Annotations 2025

Interacting selectively and non-covalently with damaged DNA. (Gene Ontology, GO_0003684)

Link: http://amigo.geneontology.org/amigo/term/GO:0003684
Set type: molecular function
Association: gene-molecular function associations from curated gene annotations
Measurement: association by literature curation

Genes (49):
APEX1, APTX, ARTN, AUNIP, CREBBP, CRY2, CUL4B, DCLRE1A, DCLRE1B, DCLRE1C, DDB1, DDB2, EP300, ERCC1, ERCC2, ERCC3, ERCC4, ERCC5, FANCG, FEN1, HMCES, HMGB1, HMGB2, MPG, NEIL3,
NTHL1, OGG1, PARP1, PARP2, PCNA, PNKP, POLD1, POLK, POLR1A, POLR1B, RAD18, RBBP8, RPA3, RPS3, RRAD, SDE2, SIRT6, SMC6, TDG, UNG, XPA, XPC, XRCC1, ZNF432
